Gene set: tautomerase
Species: Homo sapiens
Database: Harmonizome dataset GeneRIF Biological Term Annotations
Set type: biological term
Association: gene-biological term associations from literature-supported statements describing functions of genes
Measurement: association by literature curation

Genes (7):
STK11, MIF, DDT, DCT, PRKAA1, TP53, OTX2
